# Kinome_3436

Organism: Homo sapiens
Source: DSigDB
Evidence: kinase inhibitor profiling, Roche panel

Targets (2):
- CDC7 (cell division cycle 7): Ki 6.30957 nM
- CLK4 (CDC like kinase 4): Ki 12.5893 nM
